Signal transduction
Homo sapiens, Enrichr library BioPlanet 2019

Set type: genes taking part in a curated pathway
Resource: https://tripod.nih.gov/bioplanet/

Genes (1020):
A2M, AATF, ABR, ACKR1, ACKR2, ACKR3, ACKR4, ACVR2A, ACVR2B, ADAM10, ADAM12, ADAM17, ADCY1, ADCY2, ADCY3, ADCY4, ADCY5, ADCY6, ADCY7, ADCY8, ADCY9, ADCYAP1, ADCYAP1R1, ADGRE1, ADGRE2,
ADGRE3, ADGRE5, ADM, ADM2, ADORA1, ADORA2A, ADORA2B, ADORA3, ADRA1A, ADRA1B, ADRA1D, ADRA2A, ADRA2B, ADRA2C, ADRB1, ADRB2, ADRB3, AGO1, AGO2, AGO3, AGO4, AGT, AGTR1, AGTR2, AKAP13,
AKT1, AKT1S1, AKT2, AKT3, AMER1, AMOT, AMOTL1, AMOTL2, ANXA1, AP2A1, AP2A2, AP2B1, AP2M1, AP2S1, APBB1IP, APC, APH1A, APH1B, APLN, APLNR, APP, ARAP1, ARAP2, ARAP3, ARHGAP1,
ARHGAP10, ARHGAP11A, ARHGAP11B, ARHGAP12, ARHGAP15, ARHGAP17, ARHGAP18, ARHGAP19, ARHGAP20, ARHGAP22, ARHGAP24, ARHGAP25, ARHGAP26, ARHGAP28, ARHGAP29, ARHGAP30, ARHGAP31, ARHGAP32, ARHGAP35, ARHGAP36, ARHGAP39, ARHGAP4, ARHGAP40, ARHGAP44, ARHGAP45,
ARHGAP5, ARHGAP6, ARHGAP8, ARHGAP9, ARHGDIA, ARHGDIB, ARHGDIG, ARHGEF1, ARHGEF11, ARHGEF12, ARHGEF16, ARHGEF17, ARHGEF18, ARHGEF2, ARHGEF25, ARHGEF3, ARHGEF4, ARHGEF6, ARHGEF7, ARHGEF9, ARRB1, ARRB2, ATF1, ATP2A1, ATP2A2,
ATP2A3, ATP6V0A1, ATP6V0A2, ATP6V0A4, ATP6V0B, ATP6V0C, ATP6V0D1, ATP6V0D2, ATP6V0E1, ATP6V0E2, ATP6V1A, ATP6V1B1, ATP6V1B2, ATP6V1C1, ATP6V1C2, ATP6V1D, ATP6V1E1, ATP6V1E2, ATP6V1F, ATP6V1G1, ATP6V1G2, ATP6V1G3, ATP6V1H, AVP, AVPR1A,
AVPR1B, AVPR2, AXIN1, B4GALT1, BAD, BCAR1, BCL2L11, BCR, BDKRB1, BDKRB2, BEX3, BMP2, BMPR1A, BMPR1B, BMPR2, BRAF, BRS3, BSG, BTC, BTRC, C3, C3AR1, C5, C5AR1, C5AR2,
CAB39, CAB39L, CALCA, CALCB, CALCR, CALCRL, CALM1, CAMK4, CASP2, CASP3, CASP9, CASR, CBL, CCK, CCKAR, CCKBR, CCL11, CCL16, CCL17, CCL19, CCL2, CCL20, CCL21, CCL22, CCL23,
CCL25, CCL27, CCL28, CCL3, CCL3L1, CCL4, CCL5, CCL7, CCNC, CCND1, CCNT1, CCNT2, CCR1, CCR10, CCR2, CCR3, CCR4, CCR5, CCR6, CCR7, CCR8, CCR9, CD55, CDC37, CDC42,
CDH1, CDK1, CDK5, CDK8, CDK9, CDKN1A, CDKN1B, CDKN2B, CER1, CGA, CGN, CHEK1, CHN1, CHN2, CHRDL1, CHRM1, CHRM2, CHRM3, CHRM4, CHRM5, CHUK, CLTA, CLTC, CMA1, CNR1,
CNR2, CNTN1, COL1A1, COL1A2, COL2A1, COL3A1, COL4A1, COL4A2, COL4A3, COL4A4, COL4A5, COL5A1, COL5A2, COL6A1, COL6A2, COL6A3, COL6A5, COL6A6, COL9A1, COL9A2, COL9A3, CREB1, CREBBP, CRH, CRHR1,
CRHR2, CRK, CRKL, CSH1, CSK, CSN2, CSNK1A1, CTNNB1, CUL1, CUL5, CX3CL1, CX3CR1, CXCL1, CXCL10, CXCL11, CXCL12, CXCL13, CXCL16, CXCL2, CXCL3, CXCL5, CXCL6, CXCL8, CXCL9, CXCR1,
CXCR2, CXCR3, CXCR4, CXCR5, CXCR6, CYSLTR1, CYSLTR2, DAGLA, DAGLB, DEPDC1B, DEPDC7, DGKA, DGKB, DGKD, DGKE, DGKG, DGKH, DGKI, DGKK, DGKQ, DGKZ, DHH, DLC1, DLK1, DLL1,
DLL4, DNAL4, DNER, DNM1, DNM2, DNM3, DOK1, DRD1, DRD2, DRD3, DRD4, DRD5, DTX1, DTX2, DTX4, DUSP3, DUSP4, DUSP6, DUSP7, DVL2, E2F1, E2F3, E2F4, E2F5, ECT2,
EDN1, EDN2, EDN3, EDNRA, EDNRB, EEF2K, EGF, EGFR, EIF4B, EIF4E, EIF4EBP1, EIF4G1, ELK1, EP300, EPN1, EPS15, EPS15L1, ERBB2, ERBB3, ERBB4, ERBIN, EREG, ESR1, F11R, F2,
F2R, F2RL1, F2RL2, F2RL3, FAM13A, FAM13B, FBN1, FBXW7, FER, FES, FFAR1, FFAR2, FFAR3, FFAR4, FGA, FGB, FGD1, FGD2, FGD3, FGD4, FGF1, FGF10, FGF16, FGF17, FGF18,
FGF19, FGF2, FGF20, FGF22, FGF23, FGF3, FGF4, FGF5, FGF6, FGF7, FGF8, FGF9, FGFR1, FGFR2, FGFR3, FGFR4, FGG, FKBP1A, FLT1, FLT4, FN1, FOXO1, FOXO3, FOXO4, FPR1,
FPR2, FPR3, FRAT1, FRAT2, FRS2, FRS3, FSHB, FSHR, FSTL1, FURIN, FYN, FZD1, FZD10, FZD2, FZD3, FZD4, FZD5, FZD6, FZD7, FZD8, FZD9, G3BP2, GAB1, GAB2, GABBR1,
GABBR2, GAL, GALR1, GALR2, GALR3, GAST, GCG, GCGR, GDI1, GDI2, GFAP, GH1, GH2, GHR, GHRH, GHRHR, GHRL, GHSR, GIP, GIPR, GLP1R, GLP2R, GMIP, GNA11, GNA12,
GNA13, GNA14, GNA15, GNAI1, GNAI2, GNAI3, GNAL, GNAO1, GNAQ, GNAS, GNAT1, GNAT2, GNAT3, GNAZ, GNB1, GNB2, GNB3, GNB4, GNB5, GNG10, GNG11, GNG12, GNG13, GNG2, GNG3,
GNG4, GNG5, GNG7, GNG8, GNGT1, GNGT2, GNRH1, GNRH2, GNRHR, GNRHR2, GPBAR1, GPER1, GPR132, GPR17, GPR18, GPR39, GPR4, GPR55, GPR65, GPR68, GPRC6A, GRAP, GRAP2, GRB10, GRB2,
GRB7, GREM2, GRK2, GRK5, GRM1, GRM2, GRM3, GRM4, GRM5, GRM6, GRM7, GRM8, GRP, GRPR, GSK3A, GSK3B, HBEGF, HCAR2, HCAR3, HCRT, HCRTR1, HCRTR2, HDAC1, HDAC10, HDAC11,
HDAC2, HDAC3, HDAC4, HDAC5, HDAC6, HDAC7, HDAC8, HDAC9, HEBP1, HES1, HES5, HEY1, HEY2, HEYL, HGS, HIF1A, HRAS, HRH1, HRH2, HRH3, HRH4, HSP90AA1, HTR1A, HTR1B, HTR1D,
HTR1E, HTR1F, HTR2A, HTR2B, HTR2C, HTR4, HTR5A, HTR6, HTR7, IAPP, IBSP, ICAM1, ICAM2, ICAM3, ICAM4, IHH, IKBKB, IL17RD, INPP5B, INS, INSL3, INSL5, INSR, IRAK1, IRS1,
IRS2, ITCH, ITGA1, ITGA10, ITGA11, ITGA2, ITGA2B, ITGA3, ITGA4, ITGA5, ITGA6, ITGA7, ITGA8, ITGA9, ITGAD, ITGAE, ITGAL, ITGAM, ITGAV, ITGAX, ITGB1, ITGB2, ITGB3, ITGB3BP, ITGB4,
ITGB5, ITGB6, ITGB7, ITGB8, ITPR1, ITPR2, ITPR3, ITSN1, JAG1, JAG2, JAK2, JAM2, JAM3, JAML, JUN, JUNB, KALRN, KAT2A, KAT2B, KDR, KIDINS220, KISS1, KISS1R, KIT, KITLG,
KL, KLB, KNG1, KRAS, LAMA1, LAMA2, LAMA5, LAMB1, LAMB2, LAMC1, LAMC3, LATS1, LATS2, LCK, LFNG, LHB, LHCGR, LINGO1, LPAR1, LPAR2, LPAR3, LPAR4, LPAR6, LRIG1, LTB4R,
LTB4R2, LYN, MADCAM1, MAG, MAGED1, MAML1, MAML2, MAML3, MAMLD1, MAP2K1, MAP2K2, MAP2K5, MAPK1, MAPK11, MAPK12, MAPK13, MAPK14, MAPK3, MAPK7, MAPK8, MAPKAP1, MAPKAPK2, MAPKAPK3, MATK, MC1R,
MC2R, MC3R, MC4R, MC5R, MCF2, MCF2L, MCHR1, MCHR2, MDM2, MEF2A, MEF2C, MEN1, MFNG, MGLL, MIB1, MIB2, MIR150, MIR181C, MIR200B, MIR200C, MIR206, MIR302A, MIR34A, MIR34B, MIR34C,
MIR449A, MIR449B, MIR449C, MKNK1, MLN, MLNR, MLST8, MMP3, MMP9, MOB1A, MOB1B, MOV10, MTMR4, MTNR1A, MTNR1B, MTOR, MYC, MYD88, MYO9A, MYO9B, NCK1, NCK2, NCOR1, NCOR2, NCSTN,
NEDD4, NEDD4L, NET1, NEURL1, NEURL1B, NFKB1, NFKBIA, NGEF, NGF, NGFR, NMB, NMBR, NMS, NMU, NMUR1, NMUR2, NOG, NOTCH1, NOTCH2, NOTCH3, NOTCH4, NPB, NPBWR1, NPBWR2, NPFF,
NPFFR1, NPFFR2, NPHP4, NPS, NPSR1, NPW, NPY, NPY1R, NPY2R, NPY5R, NR4A1, NRAS, NRG1, NRG2, NRG3, NRG4, NRP1, NRP2, NTRK1, NTRK2, NTS, NTSR1, NTSR2, NUMB, OBSCN,
OCRL, OMG, OPHN1, OPN1LW, OPN1MW, OPN1SW, OPN3, OPN4, OPN5, OPRD1, OPRK1, OPRL1, OPRM1, OR10A2, OR10A3, OR10A4, OR10A5, OR10A6, OR10A7, OR10AD1, OR10AG1, OR10C1, OR10D4P, OR10G2, OR10G3,
OR10G4, OR10G6, OR10G7, OR10G8, OR10G9, OR10H1, OR10H2, OR10H3, OR10H4, OR10H5, OR10J1, OR10J3, OR10J4, OR10J5, OR10J6P, OR10K1, OR10K2, OR10P1, OR10Q1, OR10R2, OR10S1, OR10T2, OR10V1, OR10W1, OR10X1,
OR10Z1, OR11A1, OR11G2, OR14A16, OR14A2, OR14C36, OR14I1, OR14J1, OR14K1, OR1A1, OR1A2, OR1B1, OR1C1, OR1D2, OR1D4, OR1D5, OR1E1, OR1E2, OR1F1, OR1F12P, OR1G1, OR1I1, OR1J1, OR1J2, OR1J4,
OR1K1, OR1L1, OR1L3, OR1L4, OR1L6, OR1L8, OR1M1, OR1N1, OR1N2, OR1P1, OR1Q1, OR1S1, OR1S2, OR2A1, OR2A12, OR2A14, OR2A2, OR2A25, OR2A4, OR2A5, OR2AE1, OR2AG1, OR2AG2, OR2AJ1, OR2AK2,
OR2AP1, OR2AT4, OR2B11, OR2B2, OR2B3, OR2B6, OR2B8, OR2C1, OR2C3, OR2D2, OR2D3, OR2F1, OR2F2, OR2G2, OR2G3, OR2G6, OR2H1, OR2H2, OR2I1, OR2J1, OR2J2, OR2J3, OR2K2, OR2L13, OR2L2,
OR2L3, OR2L5, OR2L8, OR2M2, OR2M3, OR2M4, OR2M5, OR2M7, OR2S2, OR2T1, OR2T10, OR2T11, OR2T12, OR2T2, OR2T27, OR2T29, OR2T3, OR2T33, OR2T34, OR2T35, OR2T4, OR2T5, OR2T6, OR2T7, OR2T8,
OR2V1, OR2V2, OR2W1, OR2W3, OR2W5, OR2Y1, OR2Z1, OR3A1, OR3A2, OR3A3, OR3A4P, OR4A15, OR4A16, OR4A47, OR4A4P, OR4A5, OR4A8, OR4B1, OR4C11, OR4C12, OR4C13, OR4C15, OR4C16, OR4C3, OR4C45,
OR4C46, OR4C5, OR4C6, OR4D1, OR4D10, OR4D11, OR4D2, OR4D5, OR4D6, OR4D9, OR4E1, OR4E2, OR4F15, OR4F17, OR4F21, OR4F3, OR4F4, OR4F5, OR4F6, OR4K1, OR4K13, OR4K14, OR4K15, OR4K17, OR4K2,
OR4K3, OR4K5, OR4L1, OR4M1, OR4M2, OR4N2, OR4N4, OR4N5, OR4P4, OR4Q2, OR4Q3, OR4S1, OR4S2, OR4X1, OR4X2, OR51A2, OR51A4, OR51A7, OR51B2, VEGFD
